Transcription factor: Lbx1 (ladybird homeobox 1)
Species: Mus musculus
Database: TFLink, small-scale evidence

Targets (3):
- Lmx1a (LIM homeobox transcription factor 1 alpha): inferred by curator [TRRUST]; PMID 12358782, 29087512
- Pax3 (paired box 3): inferred by curator [TRRUST]; PMID 12358782, 29087512
- Satb2 (special AT-rich sequence binding protein 2): inferred by curator [TRRUST]; PMID 15733084, 29087512
